GO term: 5'-3' RNA helicase activity
Species: Bos taurus
Database: Gene Ontology annotations
Description: Unwinding of an RNA helix in the 5' to 3' direction, driven by ATP hydrolysis.
Identifier: GO:0032574
Synonyms: 5' to 3' RNA helicase activity; ATP-dependent 5' to 3' RNA helicase activity; ATP-dependent 5'-3' RNA helicase activity
Parent terms: is a RNA helicase activity
Aspect: molecular function
Evidence codes: IEA electronic annotation; ISS sequence or structural similarity

Genes annotated directly (4):
- IGHMBP2 (immunoglobulin mu DNA binding protein 2): enables, IEA
- MOV10 (Mov10 RNA helicase): enables, IEA; ISS
- MOV10L1 (Mov10 like RNA helicase 1): enables, IEA
- UPF1 (UPF1 RNA helicase and ATPase): enables, IEA
